# Alpha-Dystroglycanopathies

Organism: Homo sapiens
Source: Harmonizome dataset DisGeNET Gene-Disease Associations
Set type: disease
Association: gene-disease associations curated from genetic association studies
Measurement: genetic association by data aggregation from genome-wide association and other genetic association studies

Genes (15):
POMGNT1, LARGE1, RXYLT1, CRPPA, B3GALNT2, POMK, POMT1, POMGNT2, FKRP, FKTN, POMT2, DPM3, B3GNT1, DAG1, GMPPB

Link: https://www.disgenet.org/browser/0/1/0/C2936406
